Charybdotoxin receptor beta-4 (BKbeta4)
Therapeutic Target Database, clinical trial target

Gene: KCNMB4
Synonyms: KCNMB4; Calcium activated potassium KCNMA1 (maxiK) channel
Function: Regulatory subunit of the calcium activated potassium KCNMA1 (maxiK) channel. Modulates the calcium sensitivity and gating kinetics of KCNMA1, thereby contributing to KCNMA1 channel diversity. Increases the apparent Ca(2+)/voltage sensitivity of the KCNMA1 channel. It also modifies KCNMA1 channel kinetics and alters its pharmacological properties. It slows down the activation and the deactivation kinetics of the channel. Acts as a negative regulator of smooth muscle contraction by enhancing the calcium sensitivity to KCNMA1. Its presence is also a requirement for internal binding of the KCNMA1 channel opener dehydrosoyasaponin I (DHS-1) triterpene glycoside and for external binding of the agonist hormone 17-beta-estradiol (E2). Increases the binding activity of charybdotoxin (CTX) toxin to KCNMA1 peptide blocker by increasing the CTX association rate and decreasing the dissociation rate.

Drugs by highest clinical status
Phase 2: BMS-223131 (modulator)
Terminated: NS-1619 (modulator); CNS-1237 (modulator)
Investigative: slotoxin (blocker (channel blocker)); paxilline (blocker (channel blocker)); iberiotoxin (inhibitor); [14C]TEA (inhibitor)
